Organism: Mus musculus
Source: miEAA, NPInter mature

microRNAs (19):
- mmu-miR-103-3p
- mmu-miR-107-3p
- mmu-miR-149-5p
- mmu-miR-1a-3p
- mmu-miR-206-3p
- mmu-miR-28a-5p
- mmu-miR-296-5p
- mmu-miR-29b-3p
- mmu-miR-29c-3p
- mmu-miR-351-5p
- mmu-miR-382-5p
- mmu-miR-433-3p
- mmu-miR-452-3p
- mmu-miR-6349
- mmu-miR-6353
- mmu-miR-6382
- mmu-miR-665-3p
- mmu-miR-7061-3p
- mmu-miR-708-5p

microRNA set: NONMMUG011022
